pigment cell differentiation
Danio rerio, FishEnrichr library Phenotype GeneRIF Predicted zscore

Set type: genes predicted for the term from their co-expression with genes already linked to it

Genes (78):
ajuba, akt2, alcamb, amotl2a, arf1, bms1, cdh2, cemip2, cers2b, col18a1a, col4a5, col4a6, cyp2aa9, dag1, dld, dvl2, elavl1a, ephb4a, ephb4b, etv4, ewsr1a, fbl, fbn3, fgfr1a, foxd3,
frem1b, fzd7a, fzd7b, gfpt1, gli1, gli2a, gli2b, gpc4, greb1, gspt1l, hcfc1a, hdac1, heatr1, hmcn2, hoxb1a, hoxd4a, igf2bp1, jam3b, krt8, lama1, lamb1a, lfng, meis3, mmp15b, net1,
notch3, nrarpa, nucleolin, paics, panx1a, pard6gb, pdgfra, pes1, plod1a, ptch2, ror2, sae1, sec31a, smarca4a, smarcc1a, smo, sulf1, tcf3a, tfap2a, tfap2c, vangl2, vclb, wls, wnt5b, yap1,
ybx1, zbtb16a, znf503
